gastric cardia carcinoma
Drosophila melanogaster, Alliance of Genome Resources disease annotations

Identifier: DOID:6270
Synonyms: carcinoma of cardia of stomach
Parent terms: is a cardia cancer; is a stomach carcinoma
Child terms with annotated genes: gastric cardia adenocarcinoma (1)
Evidence codes: IEA electronic annotation

Associated genes (1):
- XRCC1 (XRCC1): implicated via orthology, IEA based on XRCC1 (Hsa)
